Organism: Homo sapiens
Source: Enrichr library HuBMAP ASCTplusB augmented 2022
Set type: marker genes of a cell type
Resource: https://hubmapconsortium.github.io/ccf-asct-reporter/

Genes (104):
APOL3 BCL11B C3AR1 CASP1 CCL4 CCL4L2 CCL5 CCR5 CD2 CD247 CD27 CD28 CD3D CD3E CD3G CD5 CD7 CD8A CD8B CD96 CST7 CTLA4 DTHD1 EOMES FASLG
FGFBP2 GIMAP1 GIMAP4 GIMAP5 GIMAP7 GMFG GNLY GPR171 GZMA GZMB GZMH GZMK GZMM HCST ICOS IL2RB IL32 IL7R JAML KLRG1 LAT LCP2 LGALS3 MFNG NKG7
OASL PRF1 S100A4 S100A6 SELPLG SH2D1A SIRPG SKAP1 STAT4 THEMIS TIA1 TIGIT TRAC TRAT1 TRAV1-2 TRAV12-1 TRAV12-2 TRAV12-3 TRAV13-1 TRAV13-2 TRAV14DV4 TRAV16 TRAV17 TRAV19 TRAV21
TRAV26-1 TRAV27 TRAV29DV5 TRAV38-2DV8 TRAV4 TRAV5 TRAV8-1 TRAV8-2 TRAV8-3 TRAV8-4 TRAV8-6 TRBC1 TRBC2 TRBV19 TRBV2 TRBV20-1 TRBV27 TRBV3-1 TRBV5-1 TRBV5-4 TRBV6-2 TRBV7-2 TRBV7-3 TRBV7-9 TRBV9
TRDV1 UBASH3A XCL1 XCL2

Gene set: Cytotoxic T cell - Lymph Node
